Increased Susceptibility To Systemic Lupus Erythematosus MP:0004801
Mus musculus, Enrichr library MGI Mammalian Phenotype Level 4 2024

Set type: genes associated with a phenotype
Resource: http://www.informatics.jax.org/

Genes (22):
- Coro1a (coronin, actin binding protein 1A)
- Apoe (apolipoprotein E)
- Fasl (Fas ligand)
- Lyn (Lyn proto-oncogene, Src family tyrosine kinase)
- Dnase1 (deoxyribonuclease I)
- Trex1 (three prime repair exonuclease 1)
- Rasgrp1 (RAS guanyl releasing protein 1)
- Timd4 (T cell immunoglobulin and mucin domain containing 4)
- Polb (polymerase (DNA directed), beta)
- Lbr (lamin B receptor)
- Mta2 (metastasis-associated gene family, member 2)
- Tlr7 (toll-like receptor 7)
- Ncf2 (neutrophil cytosolic factor 2)
- Mtus1 (mitochondrial tumor suppressor 1)
- Tnip1 (TNFAIP3 interacting protein 1)
- Scarf1 (scavenger receptor class F, member 1)
- Fas (Fas cell surface death receptor)
- Rubcn (RUN domain and cysteine-rich domain containing, Beclin 1-interacting protein)
- Bsg (basigin)
- Cybb (cytochrome b-245, beta polypeptide)
- Ifih1 (interferon induced with helicase C domain 1)
- Tbc1d10c (TBC1 domain family, member 10c)
